FER
Homo sapiens, Harmonizome dataset Kinase Library Tyrosine Kinome Atlas

fer (fps/fes related) tyrosine kinase. The protein encoded by this gene is a member of the FPS/FES family of non-transmembrane receptor tyrosine kinases. It regulates cell-cell adhesion and mediates signaling from the cell surface to the cytoskeleton via growth factor receptors. Alternative splicing results in multiple transcript variants. A related pseudogene has been identified on chromosome X. [provided by RefSeq, Apr 2015] (NCBI Entrez Gene Database, 2241)

Set type: kinase
Association: substrate-kinase associations from high-thorughput and low-thoroughput phosphoproteomics data
Measurement: protein expression by mass spectrometry

Genes (100):
- LSM14B (LSM family member 14B)
- F5 (coagulation factor V)
- LY6G6F (lymphocyte antigen 6 family member G6F)
- DAPP1 (dual adaptor of phosphotyrosine and 3-phosphoinositides 1)
- PTPRB (protein tyrosine phosphatase receptor type B)
- IKZF3 (IKAROS family zinc finger 3)
- RPS6KB2 (ribosomal protein S6 kinase B2)
- ARAP3 (ArfGAP with RhoGAP domain, ankyrin repeat and PH domain 3)
- TWF1 (twinfilin actin binding protein 1)
- PTPRH (protein tyrosine phosphatase receptor type H)
- PDCD4 (programmed cell death 4)
- CYP19A1 (cytochrome P450 family 19 subfamily A member 1)
- COPB2 (coat protein complex I subunit beta 2)
- THEMIS2 (thymocyte selection associated family member 2)
- DPH6 (diphthamine biosynthesis 6)
- TEX2 (testis expressed 2)
- VPS28 (VPS28 subunit of ESCRT-I)
- ZCCHC3 (zinc finger CCHC-type containing 3)
- LILRB1 (leukocyte immunoglobulin like receptor B1)
- TIMM44 (translocase of inner mitochondrial membrane 44)
- CKS1B (CDC28 protein kinase regulatory subunit 1B)
- MS4A2 (membrane spanning 4-domains A2)
- RABGAP1L (RAB GTPase activating protein 1 like)
- MAP3K3 (mitogen-activated protein kinase kinase kinase 3)
- PLXDC2 (plexin domain containing 2)
- MX2 (MX dynamin like GTPase 2)
- ARHGEF15 (Rho guanine nucleotide exchange factor 15)
- ARRDC3 (arrestin domain containing 3)
- VSTM4 (V-set and transmembrane domain containing 4)
- TWF2 (twinfilin actin binding protein 2)
- DOK3 (docking protein 3)
- C9orf78 (chromosome 9 open reading frame 78)
- SNUPN (snurportin 1)
- ELP3 (elongator acetyltransferase complex subunit 3)
- SHD (Src homology 2 domain containing transforming protein D)
- MCC (MCC regulator of Wnt signaling pathway)
- FBXO9 (F-box protein 9)
- DPF2 (double PHD fingers 2)
- ENO2 (enolase 2)
- MCEMP1 (mast cell expressed membrane protein 1)
- FCRL3 (Fc receptor like 3)
- CKS2 (CDC28 protein kinase regulatory subunit 2)
- FHOD1 (formin homology 2 domain containing 1)
- MAGI1 (membrane associated guanylate kinase, WW and PDZ domain containing 1)
- R3HCC1L (R3H domain and coiled-coil containing 1 like)
- NCK2 (NCK adaptor protein 2)
- ZNF268 (zinc finger protein 268)
- ZNF3 (zinc finger protein 3)
- PRMT3 (protein arginine methyltransferase 3)
- FDFT1 (farnesyl-diphosphate farnesyltransferase 1)
- GCHFR (GTP cyclohydrolase I feedback regulator)
- C2CD2L (C2CD2 like)
- CHERP (calcium homeostasis endoplasmic reticulum protein)
- NAALADL2 (N-acetylated alpha-linked acidic dipeptidase like 2)
- FAM168A (family with sequence similarity 168 member A)
- CHD2 (chromodomain helicase DNA binding protein 2)
- STING1 (stimulator of interferon response cGAMP interactor 1)
- PROM1 (prominin 1)
- PPBP (pro-platelet basic protein)
- CENPE (centromere protein E)
- RIC1 (RIC1 partner of RAB6A GEF complex)
- DENND2B (DENN domain containing 2B)
- TRIP11 (thyroid hormone receptor interactor 11)
- LILRB2 (leukocyte immunoglobulin like receptor B2)
- LOC102725035 (leukocyte immunoglobulin-like receptor subfamily B member 3)
- VPS35 (VPS35 retromer complex component)
- LYSMD2 (LysM domain containing 2)
- CNOT9 (CCR4-NOT transcription complex subunit 9)
- KMT5A (lysine methyltransferase 5A)
- UBE2E2 (ubiquitin conjugating enzyme E2 E2)
- UBE2E3 (ubiquitin conjugating enzyme E2 E3)
- UBE2E1 (ubiquitin conjugating enzyme E2 E1)
- GOLIM4 (golgi integral membrane protein 4)
- TES (testin LIM domain protein)
- ARHGEF16 (Rho guanine nucleotide exchange factor 16)
- GUCY1B1 (guanylate cyclase 1 soluble subunit beta 1)
- ABCC2 (ATP binding cassette subfamily C member 2)
- HAVCR2 (hepatitis A virus cellular receptor 2)
- PSMD2 (proteasome 26S subunit ubiquitin receptor, non-ATPase 2)
- ACE2 (angiotensin converting enzyme 2)
- NYAP2 (neuronal tyrosine-phosphorylated phosphoinositide-3-kinase adaptor 2)
- IPO8 (importin 8)
- FAF2 (Fas associated factor family member 2)
- JAML (junction adhesion molecule like)
- NAV1 (neuron navigator 1)
- MFAP3L (microfibril associated protein 3 like)
- GAPT (GRB2 binding adaptor protein, transmembrane)
- NUDT5 (nudix hydrolase 5)
- PRAM1 (PML-RARA regulated adaptor molecule 1)
- ARID4B (AT-rich interaction domain 4B)
- RABL6 (RAB, member RAS oncogene family like 6)
- SLAMF7 (SLAM family member 7)
- LRBA (LPS responsive beige-like anchor protein)
- CLMP (CXADR like cell adhesion molecule)
- DAB1 (DAB adaptor protein 1)
- RGS14 (regulator of G protein signaling 14)
- FHIT (fragile histidine triad diadenosine triphosphatase)
- UNC119 (unc-119 lipid binding chaperone)
- CNBD2 (cyclic nucleotide binding domain containing 2)
- STX17 (syntaxin 17)
